Phenotype: apoptosis reduced
Species: Caenorhabditis elegans
Database: WormBase phenotype annotations
Description: Any perturbation that causes a decrease in the frequency of cell death by apoptosis compared to control animals.
Identifier: WBPhenotype:0000182
Parent terms: is a apoptosis variant; is a cell death decreased
Child terms with annotated genes: apoptosis fails to occur (97); gamma ray induced apoptosis decreased (13)

Genes whose perturbation gives this phenotype (224):
- abcf-3: (allele) WBPaper00045601
- abl-1: (RNAi) WBPaper00029085
- act-4: (RNAi) WBPaper00038381
- act-5: (RNAi) WBPaper00038381
- agef-1 (SEC7 domain-containing protein): (RNAi) WBPaper00038381
- algn-2: (RNAi) WBPaper00038381
- ant-1.1: (RNAi) WBPaper00033159
- apb-1: (RNAi) WBPaper00038381
- apc-1: (RNAi) WBPaper00038381
- aps-3: (RNAi) WBPaper00038381
- arf-1: (RNAi) WBPaper00038381
- atf-7: (allele) WBPaper00062454
- atln-1: (RNAi) WBPaper00038381
- atp-2: (RNAi) WBPaper00038381
- bath-44 (BTB domain-containing protein): (RNAi) WBPaper00038381
- bub-1: (RNAi) WBPaper00038381
- C03H5.10: (RNAi) WBPaper00038381
- C32D5.11: (RNAi) WBPaper00029085
- C47G2.3: (RNAi) WBPaper00038381
- ccf-1: (RNAi) WBPaper00038381
- cct-2: (RNAi) WBPaper00038381
- cct-4: (RNAi) WBPaper00038381
- cdc-25.1: (RNAi) WBPaper00038381
- ced-3: (allele) WBPaper00005978; (allele) WBPaper00038317; (RNAi) WBPaper00028561; 1 more
- ced-4: (allele) WBPaper00005978; (allele) WBPaper00057350; (RNAi) WBPaper00028561
- ced-9: (allele) WBPaper00044144
- ceh-34: (RNAi) WBPaper00037049
- chk-1: (RNAi) WBPaper00035521; (RNAi) WBPaper00037717
- chs-1: (RNAi) WBPaper00038381
- cnt-1 (ANK_REP_REGION domain-containing protein;Arf-GAP with coiled-coil, ANK repeat and PH domain-containing protein 2;Truncated cnt-1): (allele) WBPaper00045987; (RNAi) WBPaper00045987
- cogc-4: (RNAi) WBPaper00038381
- copa-1: (RNAi) WBPaper00038381
- copb-2: (RNAi) WBPaper00038381
- copg-1: (RNAi) WBPaper00038381
- copz-1: (RNAi) WBPaper00038381
- cps-6: (allele) WBPaper00005978
- csn-6: (RNAi) WBPaper00038381
- csp-1: (RNAi) WBPaper00042142
- ctps-1: (RNAi) WBPaper00038381
- cyk-3: (RNAi) WBPaper00038381
- cyk-4: (RNAi) WBPaper00038381
- czw-1: (RNAi) WBPaper00038381
- dars-1: (RNAi) WBPaper00038381
- dhc-1: (RNAi) WBPaper00055336
- dlc-1: (RNAi) WBPaper00038381; (RNAi) WBPaper00055336
- dut-1: (RNAi) WBPaper00038332
- dvc-1: (RNAi) WBPaper00038381
- E03H4.8: (RNAi) WBPaper00038381
- ect-2: (RNAi) WBPaper00038381
- eef-1A.1: (RNAi) WBPaper00038381
- eef-2: (RNAi) WBPaper00038381
- eel-1: (RNAi) WBPaper00029085
- egg-3: (RNAi) WBPaper00038381
- egl-1: (allele) WBPaper00041673; (RNAi) WBPaper00028561
- eif-1: (RNAi) WBPaper00038381
- eif-2beta (Eukaryotic translation initiation factor 2 subunit 2): (RNAi) WBPaper00038381
- eif-3.B: (RNAi) WBPaper00038381
- eif-3.C: (RNAi) WBPaper00038381
- eif-3.D: (RNAi) WBPaper00038381
- eif-3.E: (RNAi) WBPaper00038381
- eif-3.I: (RNAi) WBPaper00038381
- evl-20: (RNAi) WBPaper00038381
- F26C11.3: (RNAi) WBPaper00038381
- F28C6.11: (RNAi) WBPaper00038381
- F28D1.13: (RNAi) WBPaper00038381
- F32D8.13: (RNAi) WBPaper00038381
- F32D8.5: (RNAi) WBPaper00038381
- F37C12.14: (RNAi) WBPaper00038381
- fasn-1: (RNAi) WBPaper00038381
- gbf-1: (RNAi) WBPaper00038381
- gcn-1 (TOG domain-containing protein): (allele) WBPaper00045601
- gex-5 (RING-type domain-containing protein): (RNAi) WBPaper00029085
- gld-3: (RNAi) WBPaper00038381
- glh-1: (RNAi) WBPaper00026628
- glh-2: (RNAi) WBPaper00026628
- glp-4: (RNAi) WBPaper00038381
- H06I04.8 (ncRNA): (RNAi) WBPaper00038381
- H06I04.9: (RNAi) WBPaper00038381
- his-47: (RNAi) WBPaper00038381
- his-57: (RNAi) WBPaper00038381
- his-61: (RNAi) WBPaper00038381
- his-65 (Histone H2A): (RNAi) WBPaper00038381
- his-68 (Histone H2A): (RNAi) WBPaper00038381
- hrdl-1: (RNAi) WBPaper00029085
- hsp-1: (RNAi) WBPaper00038381
- hsp-4: (RNAi) WBPaper00038381
- hsp-90: (RNAi) WBPaper00038381
- imb-3: (RNAi) WBPaper00038381
- ing-3: (RNAi) WBPaper00032356
- inx-14: (RNAi) WBPaper00038381
- inx-8 (Innexin-8): (RNAi) WBPaper00038381
- inx-9: (RNAi) WBPaper00038381
- K11H12.12 (ncRNA): (RNAi) WBPaper00038381
- K11H12.13: (RNAi) WBPaper00038381
- let-607: (RNAi) WBPaper00038381
- let-70: (RNAi) WBPaper00038381
- lin-35: (RNAi) WBPaper00030994
- lpd-2: (RNAi) WBPaper00038381
- lpd-7: (RNAi) WBPaper00038381
- lpin-1: (RNAi) WBPaper00038381
- lsm-5: (RNAi) WBPaper00038381
- mdt-18 (Mediator of RNA polymerase II transcription subunit 18): (RNAi) WBPaper00038381
- mdt-19: (RNAi) WBPaper00038381
- mek-2: (RNAi) WBPaper00038381
- met-1: (RNAi) WBPaper00040176
- mog-5: (RNAi) WBPaper00038381
- mpk-1: (RNAi) WBPaper00038381; (RNAi) WBPaper00044530
- mup-4: (RNAi) WBPaper00038381
- nars-1: (RNAi) WBPaper00038381
- nhl-1: (RNAi) WBPaper00029085
- nhr-112 (Nuclear receptor domain-containing protein): (RNAi) WBPaper00038381
- nmt-1 (Glycylpeptide N-tetradecanoyltransferase;putative glycylpeptide N-tetradecanoyltransferase): (RNAi) WBPaper00038381
- nmy-2: (RNAi) WBPaper00038381
- noah-2: (RNAi) WBPaper00038381
- noca-1: (RNAi) WBPaper00038381
- nsf-1: (RNAi) WBPaper00038381
- nssp-34: (RNAi) WBPaper00038381
- nst-1: (RNAi) WBPaper00032029
- orai-1: (RNAi) WBPaper00038381
- ostb-1: (RNAi) WBPaper00038381
- pars-1: (RNAi) WBPaper00038381
- pas-6: (RNAi) WBPaper00038381
- pbs-1: (RNAi) WBPaper00038381
- pbs-2: (RNAi) WBPaper00038381
- pbs-5: (RNAi) WBPaper00038381
- pcf-11: (RNAi) WBPaper00038381
- pch-2: (RNAi) WBPaper00035521
- perm-5: (RNAi) WBPaper00038381
- pes-8 (Patterned Expression Site): (RNAi) WBPaper00038381
- pig-1: (RNAi) WBPaper00043906
- pigb-1: (RNAi) WBPaper00038381
- plc-3: (RNAi) WBPaper00038381
- pmk-1: (allele) WBPaper00062454
- pnk-1: (RNAi) WBPaper00038381
- pop-1: (RNAi) WBPaper00038381
- puf-11: (RNAi) WBPaper00038381
- puf-3 (PUM-HD domain-containing protein): (RNAi) WBPaper00038381
- R151.11: (RNAi) WBPaper00038381
- R151.12: (RNAi) WBPaper00038381
- R151.13: (RNAi) WBPaper00038381
- rab-1: (RNAi) WBPaper00038381
- rab-11.1: (RNAi) WBPaper00038381
- rab-6.2: (RNAi) WBPaper00038381
- rab-8: (RNAi) WBPaper00038381
- rbx-1: (RNAi) WBPaper00038381
- rei-2: (RNAi) WBPaper00038381
- rhgf-3: (RNAi) WBPaper00038381
- rike-1: (RNAi) WBPaper00038381
- rmd-1: (RNAi) WBPaper00038381
- rog-1 (IRS-type PTB domain-containing protein): (RNAi) WBPaper00038381
- rpc-2: (RNAi) WBPaper00038381
- rpl-10a: (RNAi) WBPaper00038381
- rpl-12: (RNAi) WBPaper00038381
- rpl-13: (RNAi) WBPaper00038381
- rpl-15: (RNAi) WBPaper00038381
- rpl-17: (RNAi) WBPaper00038381
- rpl-18: (RNAi) WBPaper00038381
- rpl-18A: (RNAi) WBPaper00038381
- rpl-19: (RNAi) WBPaper00038381
- rpl-21 (Large ribosomal subunit protein eL21): (RNAi) WBPaper00038381
- rpl-23A.2: (RNAi) WBPaper00038381
- rpl-26: (RNAi) WBPaper00038381
- rpl-31: (RNAi) WBPaper00038381
- rpl-35: (RNAi) WBPaper00038381
- rpl-39: (RNAi) WBPaper00038381
- rpl-6: (RNAi) WBPaper00038381
- rplp-0: (RNAi) WBPaper00038381
- rpm-1: (RNAi) WBPaper00029085
- rpoa-2: (allele) WBPaper00044530
- rps-10: (RNAi) WBPaper00038381
- rps-11: (RNAi) WBPaper00038381
- rps-15 (Small ribosomal subunit protein uS19): (RNAi) WBPaper00038381
- rps-16: (RNAi) WBPaper00038381
- rps-17: (RNAi) WBPaper00038381
- rps-19: (RNAi) WBPaper00038381
- rps-2: (RNAi) WBPaper00038381
- rps-20: (RNAi) WBPaper00038381
- rps-23: (RNAi) WBPaper00038381
- rps-26: (RNAi) WBPaper00038381
- rps-27A: (RNAi) WBPaper00038381
- rps-28: (RNAi) WBPaper00038381
- rps-3: (RNAi) WBPaper00038381
- rps-3A (Small ribosomal subunit protein eS1): (RNAi) WBPaper00038381
- rps-5: (RNAi) WBPaper00038381
- rps-6: (RNAi) WBPaper00038381
- rps-7 (Small ribosomal subunit protein eS7): (RNAi) WBPaper00038381
- rps-8: (RNAi) WBPaper00038381
- rps-9 (Small ribosomal subunit protein uS4): (RNAi) WBPaper00038381
- rpsa-1: (RNAi) WBPaper00038381
- sec-5: (RNAi) WBPaper00038381
- sly-1: (RNAi) WBPaper00038381
- snap-1: (RNAi) WBPaper00038381
- snr-4: (RNAi) WBPaper00038381
- snr-5 (putative small nuclear ribonucleoprotein F): (RNAi) WBPaper00038381
- snr-7: (RNAi) WBPaper00038381
- spcs-3 (Signal peptidase complex subunit 3): (RNAi) WBPaper00038381
- sptf-3: (RNAi) WBPaper00043906
- sysm-1: (allele) WBPaper00062454
- syx-5: (RNAi) WBPaper00038381
- T01C3.11: (RNAi) WBPaper00038381
- T11G6.5: (RNAi) WBPaper00038381
- T26G10.1: (RNAi) WBPaper00038381
- tag-307: (RNAi) WBPaper00038381
- tbg-1: (RNAi) WBPaper00038381
- tiar-1 (Cytotoxic granule-associated RNA binding protein tiar-1;RRM domain-containing protein): (allele) WBPaper00044006
- tkr-3: (RNAi) WBPaper00038381
- tost-1: (RNAi) WBPaper00038381
- trcs-1: (RNAi) WBPaper00038381
- ubq-2: (RNAi) WBPaper00038381
- ucr-1: (RNAi) WBPaper00038381
- unc-32: (RNAi) WBPaper00038381
- uri-1: (RNAi) WBPaper00038381
- vha-11: (RNAi) WBPaper00038381
- vha-12: (RNAi) WBPaper00038381
- vha-14: (RNAi) WBPaper00038381
- vps-4: (RNAi) WBPaper00038381
- vtip-1 (Vha Twelve Interacting Protein): (RNAi) WBPaper00038381
- wdr-5.1: (RNAi) WBPaper00040176
- Y48G8AL.7: (RNAi) WBPaper00038381
- Y51A2A.4: (RNAi) WBPaper00038381
- Y51H7C.41: (RNAi) WBPaper00038381
- Y54G2A.15: (RNAi) WBPaper00038381
- ZC434.4: (RNAi) WBPaper00038381
- zmp-2: (RNAi) WBPaper00038381

Further genes annotated to more specific terms (40):
- ces-1 (C2H2-type domain-containing protein)
- tra-2 (Sex-determining transformer protein 2)
- C48D1.1 (Zer-1-like leucine-rich repeats region domain-containing protein)
- atm-1 (Serine/threonine-protein kinase ATM)
- cep-1 (Transcription factor cep-1)
- ina-1 (Integrin alpha ina-1)
- hlh-2 (Helix-loop-helix protein hlh-2)
- sex-1 (Steroid hormone receptor family member cnr14)
- egl-9 (Hypoxia-inducible factor prolyl hydroxylase)
- F58D2.4 (uncharacterized protein)
- hlh-3 (Helix-loop-helix protein 3)
- F45H10.2 (Cytochrome b-c1 complex subunit 8)
- gadr-1 (pseudo)
- F43G9.19 (ncRNA)
- efl-1 (E2F/DP family winged-helix DNA-binding domain-containing protein)
- vhl-1 (von Hippel-Lindau tumor suppressor homolog)
- C48D1.12 (ncRNA)
- pcyt-1 (Putative choline-phosphate cytidylyltransferase;choline-phosphate cytidylyltransferase)
- rho-1 (Ras-like GTP-binding protein rhoA)
- trcs-2 (TRansport of membrane to Cell Surface)
- ulp-3 (Ubiquitin-like protease family profile domain-containing protein)
- F43G9.14 (ncRNA)
- C25A1.16 (uncharacterized protein)
- fem-3 (Sex-determination protein fem-3)
- ces-2 (Transcription factor ces-2)
- ccnk-1 (Cyclin-like domain-containing protein)
- nola-3 (Putative H/ACA ribonucleoprotein complex subunit 3)
- mab-5 (Homeobox protein mab-5)
- dnj-11 (DnaJ homolog subfamily C member 2)
- 21ur-12992 (ncRNA)
- garr-1 (putative H/ACA ribonucleoprotein complex subunit 1-like protein)
- pro-2 (Nucleolar complex protein 2 homolog)
- mom-1 (Protein-serine O-palmitoleoyltransferase porcupine)
- F58D2.5 (Macro domain-containing protein)
- exos-3 (Exosome complex component RRP40)
- F58D2.2 (VWFD domain-containing protein)
- fath-1 (Fatty acid 2-hydroxylase)
- cbp-1 (Protein cbp-1)
- mcd-1 (Modifier of cell death)
- ama-1 (DNA-directed RNA polymerase II subunit RPB1)
